Structure: adductor hyohyoid
Species: Danio rerio
Database: Alliance of Genome Resources curated wild-type expression
Description: Hyoid muscle that originates at the opercle and subopercle and inserts into the branchiostegal rays.  The adductor hyohyoid is responsible for constriction of the branchiostegal membrane.
Identifier: ZFA:0000715
Synonyms: adductors hyohyoid; hyohyoidei adductores
Parent terms: is a hyoid muscle; part of hyohyoideus
Aspect: zebrafish anatomy

Genes expressed here (9):
- actn3a (actinin alpha 3a): (Larval:Day 4, RNA in situ) PMID:19842183
- actn3b (actinin alpha 3b): (Larval:Day 4, RNA in situ) PMID:19842183; (Larval:Day 5, RNA in situ) PMID:22253474
- homer1b (homer scaffold protein 1b): (Hatching:Pec-fin, RNA in situ) PMID:23936160
- msc (musculin (activated B-cell factor-1)): (Larval:Protruding-mouth, RNA in situ) PMID:21347725; (Hatching:Pec-fin, RNA in situ) PMID:21347725
- myf5 (myogenic factor 5): (Larval:Protruding-mouth, RNA in situ) PMID:19409884
- myod1 (myogenic differentiation 1): (Pharyngula:Prim-25, RNA in situ) PMID:19409884; (Pharyngula:Prim-25, RNA in situ) PMID:17007832; 1 more
- myog (myogenin): (Hatching:Long-pec, RNA in situ) PMID:19409884
- six1b (SIX homeobox 1b): (Larval:Protruding-mouth, RNA in situ) PMID:19409884
- thbs4b (thrombospondin 4b): (Larval:Protruding-mouth, immunohistochemistry) PMID:24941943
